did
Homo sapiens, Harmonizome dataset GeneRIF Biological Term Annotations

Set type: biological term
Association: gene-biological term associations from literature-supported statements describing functions of genes
Measurement: association by literature curation

Genes (1318):
WNT5A, GSTA1, ADAM28, NQO2, SLC40A1, DRD2, ITGA2B, MSH6, GRIN3A, MVK, ADD1, COL1A1, CYP19A1, TTR, POU5F1, GAD1, OPRM1, SIL1, C3, CYP2D6, SERPINE1, NPPB, LDLR, SCNN1A, CHEK1,
CLDN5, FGF14, AKT3, LILRA3, CHEK2, REST, ABCA1, GAD2, TG, SLC26A4, ORM1, XRCC1, AGTR1, GLI1, LTF, GPT, CGB5, TP53BP2, LOXL2, EPOR, IL4R, CDK4, IL2, SERPING1, APP,
DAOA, GDF2, IL18, GDNF, ITGAM, COL11A1, ADNP2, CYP4A11, SEMA3F, HRAS, GGCX, FABP4, PAFAH1B1, ERG, AQP2, FGFR4, EFHC1, GDPD1, POU4F3, SLC19A1, IMPA2, HTR3A, DLG3, CFB, CSH1,
ESR2, MECP2, CFD, SYP, L2HGDH, WNT4, PPP1R1B, TNP2, MAPK8, BAX, CDKAL1, PRKACA, FOXO3, SH2D3C, KL, TMPRSS2, MT-ND2, ACVR1, BRD7, IL7, F8, GPIHBP1, TPH2, COMP, CLDN3,
CNDP1, CYP1A2, ADORA2A, KRT3, TFAP2A, IGF2BP2, INSIG2, CFH, HOXC9, GSTM1, MKI67, IRF5, NR3C1, F3, MEP1A, CYB5A, SP110, DPF2, DEFB103B, PTGDS, PLAT, WAS, SCN9A, AQP4, ESR1,
GZMH, MIP, PDE4D, POU3F4, TBX3, FABP1, CCNT1, POU2F1, CCL3L1, CNR2, PDP1, YY1, KIF5A, NOTCH4, CTSL, KRAS, TOP3A, MS4A2, CYP21A2, BDKRB1, AIFM3, MIR487B, ARAP2, PECAM1, TJP2,
LRPPRC, NDUFA13, TFAP2B, KPNA2, IFNA10, IL12A, NRAS, MIR146A, GRIN2B, GPD1, UCP3, CPOX, HBB, TAPBP, DEFB4A, PRODH, ACAP1, DHFR, OGN, DRD4, WNK4, GPX1, CYP2C9, MIR495, SNAP91,
PARP1, ADAM19, BACE1, ADGRB1, NFE2L2, ZNF469, MTRR, CRABP2, SSTR5, PRSS3, SLAMF6, KLF9, FADS1, NF1, UCP2, TRPC6, SLC35C1, PRKDC, MIR494, SCN1A, MPEG1, CXCL8, TYMS, SERPINB2, ITGB3,
SELE, CHI3L1, LUM, INS, MDM4, HDAC6, FCN2, PPARA, DDAH1, PCSK9, PPARGC1A, WT1, AAAS, TGFBI, STAT5B, CD14, TRAF1, IRS2, MSN, CASP8, CA2, TNFRSF8, KMO, MAP2K2, ICAM3,
CTSK, OLR1, SORBS3, HBM, CHUK, SLC6A2, LCN2, MME, CLEC7A, CAMP, HBA1, PNPLA3, PTPN22, NAT2, DLL1, PCA3, RBM20, BST1, LPA, HSPA4, PTPRCAP, HSPA1A, NCAM1, TYMP, NOS2,
IFNL1, GNRH2, S100A4, ABL1, DPP4, PSMB8, PON1, CAV2, SLC4A1AP, PSEN2, TRDMT1, RNF19A, EWSR1, JAG1, CYBA, FUT2, ACVRL1, IDO1, XIAP, MSL1, TPST2, FNDC5, GLA, ERBB2, HP,
HTR2C, NTRK1, ALDH2, TNF, IL1B, HTRA1, PAEP, DIRAS3, ALG2, CDH5, CRISPLD2, HTT, ICAM2, MAP2K1, CPB2, TRAF3, NLGN1, CRYAB, HAND2, CYP1A1, ATP1A1, MPO, TSC2, NLRP3, KIT,
DICER1, G6PD, LIG4, SLC17A5, CD46, TACR1, DEFA1, CYP2C18, SOD3, CDC42, DSG3, C1QTNF3, SMAD3, CHRNA7, FKBP1B, HPSE, REG1A, EREG, CHRNB1, HSPA1B, NR1I2, PROZ, CHRNA4, LRRK2, TIA1,
ADRA2B, RXRA, RPS6KB1, ODC1, SMAD2, SLC18A2, C3AR1, BECN1, PLAU, GJB6, TSPY1, MTHFR, KCNIP2, HSPA8, SLC22A8, NTRK2, CD209, SDC1, SERPINB7, NCR2, RGS4, DNMT3A, TAL1, ADAM12, CDH13,
POMC, MLXIPL, HTR5A, IFNGR1, NOG, FSCN1, POLM, BST2, OCIAD2, MAVS, GATA4, NES, ITGAL, HAPLN1, CCL3, HLA-B, RAPGEF3, F10, PSMD4, IFNLR1, NLRC4, RASSF5, NPM1, VIM, FGG,
MED12, NCOA3, REN, GLO1, RUNX1T1, ID3, PDGFRA, AXL, MEIS1, MIR21, PGF, CD69, SNAI1, BDKRB2, FKRP, NPPC, ERAP2, MYP2, SLC22A4, NUP107, KIR2DS1, SCARB1, CTNNB1, PDCD10, HSF4,
CR1, GSK3B, DEFB104A, CIITA, PMAIP1, TIMP1, SYNM, SIRT2, FASN, TP53, RB1, CDKN2A, KCTD10, TMEM18, HOXB4, DENND1A, PTCH1, FYN, CCR1, AHR, PCYT1A, MIR499A, IGFBP1, IL6, CEBPB,
RASSF1, IMPA1, HCRT, BCL2L12, DRD3, GLRA1, CETP, ABCD3, MTRF1, FECH, BCL2L1, CALM1, GRK4, SMN2, RAB1A, NRL, DLL4, PSIP1, CREM, ACD, PTPRC, SPINK1, NPY2R, CHM, IL18R1,
TEK, SREBF2, PLA2G4A, INHBA, KCNIP1, NOTCH3, P2RY12, RRM1, FUS, TFB1M, FUT1, GNAQ, ANK3, EIF4G1, LGI1, TREM2, MASP2, CHAT, BRCA1, P2RX7, CDKN1A, NCOR2, EGLN3, PAX4, NBN,
ENG, POSTN, BRD2, MMP3, STK11, KCND2, TNXB, SPDEF, CCR6, CYP2C19, TRAF2, CCR2, EXT2, LMNA, NR4A2, NLK, CXCR3, JMJD6, TMPRSS6, PKP2, LAPTM4B, FTO, SELENBP1, ITGB1, MMP8,
EDN3, TNFSF13B, GABRQ, CALCA, LCAT, CXCL9, CXCL12, INHBB, HNRNPC, GCK, LINC00312, CSNK1E, MMP9, BCL11A, ADAM9, IRF3, MMP14, EGF, KLF1, SOX2, INSR, ACTG1, TLR3, ROCK1, VCAN,
SOD1, FGF21, CHSY1, ADH5, KIR2DL4, IRS1, ACTA2, ALOX5AP, EGR1, MRE11, F13B, G6PC1, TNFSF10, RPGR, AICDA, MUC7, CREBBP, CTNNA3, SERPINA13P, ERP29, CDKN1C, OPTN, CACNA2D3, RAC1, RAPGEF4,
ZDHHC8, PLEKHA7, EIF2AK2, EGFR, MAOB, ARL11, ARG2, PCNA, MTOR, CCR7, CRTC1, APC, HLA-DPB1, MAPK1, SCGB1D2, PSMB5, GHSR, TRPM7, CST3, TFF3, XPC, MAPK14, ADAMTS13, CHGA, TTF1,
HAMP, CD247, F5, NAPG, B4GALNT1, CAV1, STAT3, HAS1, MIR433, IFNG, PTGS1, DLX6, APOA5, IDH1, PGR, OXTR, CNNM2, TAB2, CCN3, DKC1, IL17F, IL15, CCND1, ADORA3, MIR885,
VTCN1, MYH2, MMP1, LCK, CNDP2, SHCBP1, CYP3A7, ILK, ADRB1, MYB, CD244, FA2H, LAMB1, SUMO4, TCF7L2, DFFA, TFB2M, IRAK4, APOA1, UGT1A1, STAT5A, OCLN, ADH1B, ARRB1, P2RY1,
OPRD1, MEN1, DIAPH3, PDCD4, COMT, ERCC1, AXIN2, TUBB3, VCP, ANXA5, NPY, F13A1, CCND3, SH3BP2, CXCL10, KAT5, IL1RN, MYH9, ITGAX, SIGLEC9, CACNA1B, BIRC3, TGFB1, SFTPD, RARRES2,
NDUFB11, IFNL3, HOXA9, IGFBP3, BMP2, TGFBR2, SERPINI1, ADGRE5, SLC22A6, D2HGDH, PPP3R1, CBL, GPHB5, BAG1, NCR3, IL10RB, XRCC3, TNFRSF1B, SLC4A7, ATM, IL13, PER3, HSPB7, AKIP1, PDCD1LG2,
MAOA, GIGYF2, SULT1A1, FASLG, YES1, LRCH1, EDNRB, ATN1, PHOX2B, CKS2, POLL, MCM4, OGG1, ALOX5, PDHB, ADRA2C, MCM3, CLN3, FCGR3A, NQO1, DEFB1, TRIM63, UGT1A4, PCLO, PTK2,
RNASE2, MIR196A2, NGFR, KCNJ3, ATXN1, TLR2, CD99, GSTP1, SIPA1, DNAJC6, GRM3, SH2B1, MIRLET7A3, TERC, IL33R, ABCB1, SEC23A, MIR96, OPRK1, CXCR4, DERL1, ABCC1, CYP17A1, MUTYH, MCHR1,
CYP3A5, APOB, CD36, KRT19, GABRE, MIR27A, IL10, PROCR, PROC, RNLS, STAT1, SATB1, USP48, TRPV5, MGP, GBA1, NRP1, FSHR, RELA, ACP1, CEL, TINF2, BGN, PYY, ANGPTL3,
TBX5, FGFR2, CACNA1A, NGF, MAPK8IP1, APOE, BMP1, S100A9, MIR145, RAD51, KLF4, PRAME, FKBP5, MYO9B, CHRNG, ASAH1, HIF1AN, MBL2, MMAB, IL1A, SIGLEC7, IL4, FGF7, DHX9, PFKM,
PTGS2, PRNP, LTA, IRF7, IDH2, DAZ1, PML, CBS, MEP1B, SHH, NPC1L1, ITGA4, PERP, OPA1, MIR149, VEGFC, HLA-DQA1, CLDN1, SLC11A2, ADM, SELL, CCL4, PRL, CRX, CALHM1,
NOS3, ABCC6, GJB2, AMPD1, PRSS3P2, VEGFA, VWF, NPPA, PTX3, VKORC1, FADS2, CREB3, UCN2, TF, HMGB1, CCL26, HFE, PTPN11, MEF2A, MC1R, HSPA5, SLC1A3, MAML2, ROBO3, RUNX1,
FGF23, AZF1, HIF1A, IFNA1, CYP3A4, PPIA, MIR365A, H4C16, MUC3A, RBX1, MIR329-1, DKK4, MMP7, NCSTN, TSHR, ARHGDIA, TERF1, AR, ANGPT2, ADRA2A, PRKAB1, UBE2I, PEMT, IGF1R, FGFR1,
PTGES, STUB1, PKD2, EPHB4, TEP1, BBS1, GPC3, CBX5, PAX5, KCNQ1, FLT3, BCL2A1, MAG, GJB3, UGT2B17, GAPDH, CYP4F2, TAF15, AHCY, TBX22, TP63, FGF19, TPMT, TLR4, NME1,
FCGR2A, IFNA17, TBCA, MAFF, HLA-DQB1, KRT12, RETN, TPH1, IL21, CRTC3, GHRL, ZEB2, IL2RA, NUCB2, AQP1, MAPT, NUCKS1, TIMP2, PAPPA, RAD52, BMPR2, ANOS1, PKM, PPARG, CDH1,
UGT2B7, TP73, GJA1, SH3GLB1, SLC1A5, EDN1, ADNP, TFF1, SERPINF1, ACSL6, PIK3CA, BMAL1, COQ2, NR1I3, TLR9, FGF20, DOT1L, CAPN10, CTSS, CSF2, SELP, DHX58, NFKBIA, SLCO1B3, ADRB2,
FLT1, LMX1A, CTSB, CCL5, MAGED4B, PDGFRB, CA9, AVPR1A, MUC16, ARHGAP6, MAPK3, PTEN, EPO, UTF1, LEPR, DKK1, AKT1, RIGI, CD28, KLF2, NEDD4, ARRB2, SAR1A, SERPINA3, PTGIS,
ITPR2, IGF1, MYT1, CD38, MET, SLC2A4, NANOG, MEFV, PDX1, MGST2, GCH1, TNFSF11, ARMS2, GNB3, LBP, PRKCSH, MTHFD1, SNCA, TGIF1, PALB2, HTR1A, XRCC4, REG1B, BNIP2, CLPTM1L,
CD34, PTPN1, TCN2, NOS1, CBR1, DCK, BTK, ANGPT1, CCL2, ATRX, HTR2A, ASXL1, IGFBP5, RELN, GATA6, FOXP3, PIK3R1, GDF15, LGR5, THBS1, STAT2, SRI, CFHR1, EIF3A, HSD11B1,
MGMT, HPCAL1, SLC7A1, P2RY4, SERPINF2, ACKR2, FAS, CREB3L3, SRY, TRPC3, HSPA1L, ERVW-1, PADI4, CPS1, HHEX, CRHR1, RAMP1, TGFA, SPARCL1, FZD5, ATP8B1, MTR, CCKAR, NDN, TERT,
IRF4, APOC3, HNF1A, USP18, CDH2, RET, HMOX1, AXIN1, MIR126, S100A10, UGT1A9, MIR208A, BANK1, GHR, TET2, NFATC4, MDM2, PRTN3, SLC18A1, FGB, CYP2W1, LPL, ERCC2, TLR6, PRKCB,
KCNH2, EPHX1, MIF, JAK2, FHIT, CD24, PLAUR, SLC30A4, CASP8AP2, CLOCK, MCM2, PCMTD1, GSTZ1, ADAM10, SLC6A4, MARS1, CD79B, ASIP, KLK3, MIR221, RYR2, GPBAR1, RAF1, GRIA4, SMARCA4,
CCL20, HAS2, CDKN2B, CTSH, IL13RA2, HLA-DRB1, DLX5, GRIA1, CABLES1, DIAPH1, PER2, MIR328, NEUROD2, DROSHA, CYP46A1, CGB3, CD40LG, ZNF410, GH1, CTLA4, SERPINA1, UNC93B1, NPHS2, KLRK1, MAP3K8,
NRG1, JUN, TBP, MSX1, APEX1, TPD52, BRAF, CCR5, FXN, SRC, SOD2, SLCO2B1, MUC1, ATXN3, ADIPOQ, HGF, FZD3, ABCC4, CFTR, NFKB1, ARL15, NAMPT, MUC5B, CD55, ANG,
SIRT5, SMN1, JPH3, TNFRSF1A, SLC26A6, MSH2, IL36B, VDR, PTTG1, PLA2G7, TLR5, CXCL13, COL1A2, PCBP1, MAX, MITF, ZAP70, F2R, SPA17, FGA, AGT, MSH3, BAK1, SLC5A5, NOD2,
LCT, IL17A, S100B, NOD1, IRAK3, FAAH, F11, ITGA2, SLC30A8, LPIN1, C4B, CNR1, TPM1, LRP5, TOMM40, KCNE3, KCNJ10, ACSM3, RNF168, MYCN, CDK2, UNG, COL6A5, LEPQTL1, MLH1,
CFI, CD163, IAPP, TFAM, PIK3CD, AKT2, SLC28A1, MYD88, CTNNA1, CYP2A6, GRIA2, CUL1, PPARD, GNAS, IL12B, TGFBR3, DNMT1, FDPS, IL7R, CACNA1C, FMR1, SPANXB1, RBP4, AMH, F2,
ALDH1A1, MNT, SERPINB5, SQSTM1, KLF5, CYP2J2, BIRC5, NOTCH1, TOP1, CD1D, IGF2, TIAL1, LACRT, HEPH, EFEMP1, SLC12A3, TLR7, CHKA, IL23R, SERPINA5, DEFA1A3, EPCAM, BMF, SNCAIP, CYP24A1,
GPHN, HLA-G, WFS1, DVL1, CEBPA, ADH1C, POC1B, BDNF, CRP, FLG, FOLH1, YWHAE, CAV3, ABCG2, ARNT, POLG, HCFC1, MC4R, FEV, ENPP1, ITPA, NPY5R, ADORA1, CNP, GC,
SLCO1B1, ITGB2, PITX3, C9orf72, CDKN1B, SREBF1, BRCA2, ACKR1, NCOA1, PRF1, PF4, CYP2E1, ICAM1, NAT1, CENPF, SLC6A3, BCL2, PRKN, AQP6, TOR1A, RBMY1A1, FGF2, PCGF6, BTLA, LEP,
PSEN1, TGFB2, DNM1L, CFHR3, GSTT1, STIM1, MMP2, DAPK1, HBS1L, TIMM8A, DBH, TNNI3, SERPINA6, PHEX, SLC6A6, FAT1, PAX6, TLR8, ADIPOR1, XRCC5, IFIH1, F7, GSTT2, C4A, BIRC2,
NOS1AP, MALAT1, FN1, CHPF, SCN5A, TRPM3, SIGLEC5, AREG, ACE, SH2D3A, APOL1, SLC2A1, TWNK, ID2, DNAJA2, KCNE1, A2M, FABP2
